Phenotype: normal nucleosome positioning in heterochromatin
Species: Schizosaccharomyces pombe
Database: PomBase single-locus phenotype annotations
Description: A cellular process phenotype observed in the vegetative growth phase of the life cycle in which nucleosome positioning in regions of heterochromatin is normal (i.e. indistinguishable from wild type). Nucleosome positioning is the ordering of successions of nucleosomes into regular arrays so that nucleosomes are positioned at defined distances from one another.
Identifier: FYPO:0000858
Synonyms: normal nucleosome positioning in heterochromatin during vegetative growth; normal nucleosome spacing in heterochromatin
Parent terms: is a normal nucleosome positioning

Genes whose perturbation gives this phenotype (1):
- spt6 (transcription elongation factor Spt6): spt6-1 (partial_amino_acid_deletion, Not assayed or wild type, Other) PMID:21844224
